sdhb
Homo sapiens, Harmonizome dataset GeneRIF Biological Term Annotations

succinate dehydrogenase complex, subunit B, iron sulfur (Ip). Complex II of the respiratory chain, which is specifically involved in the oxidation of succinate, carries electrons from FADH to CoQ. The complex is composed of four nuclear-encoded subunits and is localized in the mitochondrial inner membrane. The iron-sulfur subunit is highly conserved and contains three cysteine-rich clusters which may comprise the iron-sulfur centers of the enzyme. Sporadic and familial mutations in this gene result in paragangliomas and pheochromocytoma, and support a link between mitochondrial dysfunction and tumorigenesis. [provided by RefSeq, Jul 2008] (NCBI Entrez Gene Database, 6390)

Set type: biological term
Association: gene-biological term associations from literature-supported statements describing functions of genes
Measurement: association by literature curation

Genes (15):
- FLAD1 (flavin adenine dinucleotide synthetase 1)
- HIF1A (hypoxia inducible factor 1 subunit alpha)
- ISCU (iron-sulfur cluster assembly enzyme)
- KIT (KIT proto-oncogene, receptor tyrosine kinase)
- MIR210 (microRNA 210)
- NF1 (neurofibromin 1)
- PDGFRA (platelet derived growth factor receptor alpha)
- RET (ret proto-oncogene)
- SDHA (succinate dehydrogenase complex flavoprotein subunit A)
- SDHAF1 (succinate dehydrogenase complex assembly factor 1)
- SDHAF2 (succinate dehydrogenase complex assembly factor 2)
- SDHB (succinate dehydrogenase complex iron sulfur subunit B)
- SDHC (succinate dehydrogenase complex subunit C)
- SDHD (succinate dehydrogenase complex subunit D)
- VHL (von Hippel-Lindau tumor suppressor)
